cardiac fibrosis
Mus musculus (genes given as human orthologs), Harmonizome dataset MPO Gene-Phenotype Associations

formation of fibrous tissue within the heart often resulting from inflammation or injury (Mammalian Phenotype Ontology, MP_0003141)

Link: http://www.informatics.jax.org/searches/Phat.cgi?id=MP:0003141
Set type: phenotype
Association: gene-phenotype associations from phenotyping studies of knockout mice
Measurement: association by various assays depending on phenotype

Genes (106):
MAPK8, NCKAP1L, ACKR3, PNPLA2, MYL2, PTGS2, MYH6, SCN5A, EGR1, TLR2, WRN, CYP11B1, FHL2, NPPB, LDB3, SGCD, HMOX1, NOX4, TIMP3, DES, SGCG, MED30, MYLK3, PTPN11, VDR,
SLC2A4, HBEGF, MYH10, CSRP3, RBM20, VAV3, ABCG5, AHR, RRM2B, GYS1, TNNI3, THBS4, ZMPSTE24, KRAS, TCAP, MMP9, LAMA4, TREX1, CAV1, PDCD1, PPARA, SGCA, ATP2A2, ENTPD1, CAV3,
AGTR1, NPY1R, SLC4A1, IGHMBP2, ASXL2, CNOT3, RAF1, AGTR2, ACE2, KLF5, SIRT7, FBN1, PLAU, INPP5F, DTNA, GJA1, SGCB, OPA3, F7, COQ9, NDUFS6, CACNA1H, APEX1, PLAT, PDLIM3,
SOD2, TNNT2, MYBPC3, XIRP1, SLC8A1, NEK6, DNM1L, F10, PDGFRB, ACADM, BCL6, FXN, HADHB, NOL3, NPR1, SERPINE1, ACADL, MIR22, MT-CO1, RERE, SLC6A4, RASSF1, CHD2, SOS1, LMNA,
HEY2, HOPX, DMD, TTN, VAV2, RYR2
